Disease: epidermolysis bullosa simplex 2d, generalized, intermediate or severe, autosomal recessive
Species: Homo sapiens
Database: GenCC gene-disease validity submissions
Identifier: MONDO:0030535

Genes (1):
- KRT5 (keratin 5): moderate (autosomal recessive, Ambry Genetics); strong (autosomal recessive, Labcorp Genetics (formerly Invitae)) PMID:7534039 PMID:11408584
